# MKNK2 (MAPK interacting serine/threonine kinase 2)

Organism: Homo sapiens
Source: KEA3, PhosD.All library
Content: substrates predicted by PhosD

Predicted substrates (65):
RNF2 ZEB2 DNMT1 EWSR1 SNRPA SMAD4 SMARCC1 SMAD7 PAX3 RBX1 EZH2 TRIM24 SMARCA2 TRIM28 TRIM33 PTBP1 SMAD9 ZEB1 NSD2 AMFR BMI1 BAHD1 UHRF1 SMAD5 CHD4
SMAD1 PPARGC1A KDM1A DNMT3B SFPQ EP300 CBLL1 TARDBP HOXC8 SMARCA4 RNF111 USP20 SMAD2 CHEK2 MTA1 ARK2C ELAVL1 MYB SIX3 SNRNP70 IRF7 MTA2 FUS DNMT3A TOPORS
CDC5L MNAT1 HNRNPA1 TRAF6 NCOR1 POU5F1 CHD3 SREK1 U2AF2 CHD7 AIRE NONO CREBBP TAF15 PIAS4
